Organism: Homo sapiens
Source: Harmonizome dataset HPO Gene-Disease Associations
Set type: phenotype
Association: gene-phenotype associations by mapping disease genes to disease phenotypes
Measurement: association by data aggregation

Genes (66):
ADA2, AGPAT2, ALG1, APOA1, APRT, ASAH1, BSCL2, CAV1, CC2D2A, CEP290, CISD2, CLDN19, COL7A1, CTNS, DYNC2H1, DYNC2I1, DYNC2I2, EIF2AK3, FAM20A, FGA, FGF10, FGFR2, FGFR3, FOS, FOXI1,
GLA, HIC1, HNF1B, IFT140, IFT172, IFT80, INPP5E, KCNJ10, LMX1B, LYZ, MAFB, MEFV, MMACHC, NLRP3, NOD2, NPHP1, PAFAH1B1, PRODH, RPGRIP1L, SCARB2, SCNN1B, SCNN1G, SLC26A4, TMEM138, TMEM216,
TMEM231, TMEM237, TMEM67, TNFRSF1A, TREX1, TTC21B, UMOD, VIPAS39, VPS33B, WAS, WDR19, WFS1, WIPF1, WT1, YWHAE, ZNF423

Gene set: nephropathy
A disease affecting the kidneys (Experimental Factor Ontology, EFO_0003086)
Link: http://compbio.charite.de/hpoweb/showterm?id=HP:0000112
